Compounds and their targets, Probes & Drugs
Organism: Homo sapiens

ICX5608903: PDE5A (biochemical pActivity 7.58)
NORTADALAFIL: PDE5A (biochemical pActivity 7.94)
Homo Sildenafil: PDE5A (biochemical pActivity 8.05)
PD084026: PDE5A (biochemical pActivity 8.15); PDE4B (biochemical pActivity 5.44); PDE11A (biochemical pActivity 5.36)
BAY-092: PDE5A (biochemical pActivity 8.3)
UK-371800: PDE5A (biochemical pActivity 8.38); PDE6A (biochemical pActivity 5.7)
PD129005: PDE5A (biochemical pActivity 8.52)
E-8010: PDE5A (biochemical pActivity 9.22)
PD161273: PDE5A (biochemical pActivity 9.52)
JNJ-10280205: PDE5A (cellular pActivity 10.72)
β-Anhydroicaritin: PDE5A (cellular pActivity 4.34)
PD183371: PDE5A (cellular pActivity 6.16)
PD183028: PDE5A (cellular pActivity 6.44)
PD004173: PDE5A (cellular pActivity 6.96)
RWJ-387273: PDE5A (cellular pActivity 9.92)
nitrosoprodenafil: PDE5A (inhibitor)
PD059595: PDE5A (inhibitor)
DASANTAFIL: PDE5A (inhibitor)
ICARIIN: PDE5A (inhibitor; biochemical pActivity 5.23; cellular pActivity 5.23); KDM1A (biochemical pActivity 4.58); POLB (biochemical pActivity 4.2)
AVANAFIL: PDE5A (inhibitor; biochemical pActivity 7.9; drug target)
UDENAFIL: PDE5A (inhibitor; biochemical pActivity 8.08; drug target)
mirodenafil: PDE5A (inhibitor; biochemical pActivity 8.24)
tunodafil: PDE5A (inhibitor; biochemical pActivity 8.7)
GISADENAFIL: PDE5A (inhibitor; biochemical pActivity 8.9; drug target)
PF-00489791: PDE5A (inhibitor; biochemical pActivity 9.15; drug target)
PF-03049423: PDE5A (inhibitor; biochemical pActivity 9.7; drug target); KCNH2 (biochemical pActivity 5.75)
SINITRODIL: PDE5A (modulator)
compound 53 [PMID: 19631533]: PDE6A (inhibitor; biochemical pActivity 8.01); PDE5A (inhibitor; biochemical pActivity 10.3)
CHEMBL498486: PDE6C (biochemical pActivity 4.51); PDE5A (cellular pActivity 7.13)
PD119313: PDE6C (biochemical pActivity 9.05); PDE5A (biochemical pActivity 7.77); PDE6G (biochemical pActivity 9.05)
PD140677: PDE6D (biochemical pActivity 6.67; cellular pActivity 5.6)
PD140671: PDE6D (biochemical pActivity 6.8; cellular pActivity 5.66)
Deltarasin trihydrochloride: PDE6D (biochemical pActivity 7.06)
PD140670: PDE6D (biochemical pActivity 7.16; cellular pActivity 6.08)
PD140676: PDE6D (biochemical pActivity 7.52; cellular pActivity 6.06)
Deltarasin: PDE6D (biochemical pActivity 7.52; cellular pActivity 7.68)
PD140675: PDE6D (biochemical pActivity 7.54; cellular pActivity 6.1)
PD140674: PDE6D (biochemical pActivity 7.77; cellular pActivity 6.3)
PD140673: PDE6D (biochemical pActivity 7.85; cellular pActivity 6.35)
PD140672: PDE6D (biochemical pActivity 8.05; cellular pActivity 6.75)
